Organism: Homo sapiens
Source: DSigDB
Evidence: PubChem bioassay activity

Targets (2):
- ESR1 (estrogen receptor 1): Potency 30.6379 uM
- AR (androgen receptor): Ratio Potency (uM) 6.66196 uM

Compound: Totm
